Organism: Homo sapiens
Source: Harmonizome dataset GeneRIF Biological Term Annotations
Set type: biological term
Association: gene-biological term associations from literature-supported statements describing functions of genes
Measurement: association by literature curation

Genes (9):
HSF2, KDM5D, KIF4A, KMT2A, MYC, PSIP1, SOD1, TERT, TOP2A

Set: condensed
